Organism: Homo sapiens
Source: Enrichr library Rummagene transcription factors
Set type: gene sets mined from supplementary tables of open-access papers
Resource: https://rummagene.com/

Genes (99):
ABHD2 ADAM15 ADAM19 AFF4 AGAP3 AMIGO1 ANKRD37 APEX1 ARMC2 ASB8 ATP5PF ATP6V1D ATR B4GALNT4 BCL9L BCO2 CACNA1H CBY1 CNOT8 COPS2 COX10 CPEB2 CPLX1 CSGALNACT2 CSTF3
DAB2IP DCK DVL2 ECHDC1 EIF4E FBXL12 FICD FIG4 GDI2 GLIPR1L2 GTPBP8 HARS1 INPP5E KBTBD4 KLF14 LRRC49 LTBP3 MAP3K9 MEA1 MNT MRPL28 MTG1 N4BP1 NACC1 NARS1
NBEAL1 NR4A1 OSBPL2 PEX12 PI4K2A PIGW PLXNA2 PNO1 PPIB PPP1CB PPP1CC PSMA2 PSMC4 PSMD12 PTEN PTPN23 PTPRJ PYGO2 QRSL1 RAB33B RBM45 RGS1 RIC8B RPL17 RXRB
S100PBP SCYL3 SDCBP SEMA6B SH3BP2 SLC25A32 SLC9A1 SPATA7 SRF SUMO2 TGFBRAP1 TRAPPC2L TRAPPC6B TTR UBN1 VPS53 VTI1B YAF2 ZBTB41 ZDHHC18 ZNF202 ZNF641 ZNF821 ZNRD2

Gene list: PMC6070530-41398 2018 200 MOESM3 ESM.xlsx-regional Cluster PFC-MSC-age-bin 3 MSC
Study: PMC6070530
